# morphogenesis of a branching epithelium

Organism: Sus scrofa
Source: Gene Ontology annotations
Aspect: biological process
Evidence codes: IEA electronic annotation; ISS sequence or structural similarity

The process in which the anatomical structures of a branched epithelium are generated and organized.

Genes annotated directly (3):
- BTBD7 (BTB domain containing 7): involved in, IEA
- SOX10 (SRY-box transcription factor 10): involved in, ISS
- SOX9 (SRY-box transcription factor 9): involved in, ISS

Further genes annotated to more specific terms (31):
COL4A1, FGF1, HS3ST3A1, MKS1, TIE1, PAX2, ENG, FOXD1, SEMA3E, GDF2, HS3ST3B1, SFRP2, NRARP, VEGFA, BMP4, CTSH, TMEM59L, DLL4, EPHA2, PKD1, SLIT2, MET, EDNRA, WT1, NKX2-1,
TCF21, LHX1, CTSZ, FGF10, MMP14, RASIP1

Identifier: GO:0061138
Parent terms: is a morphogenesis of a branching structure; is a morphogenesis of an epithelium
Child terms with annotated genes: branching morphogenesis of an epithelial tube (32); dichotomous subdivision of an epithelial terminal unit (2); branch elongation of an epithelium (2)
